Organism: Homo sapiens
Source: ChEA3, GTEx co-expression library
Content: the 300 genes whose expression follows the factor's most closely across GTEx samples

Co-expressed genes (300):
ZNF805, SMCR8, POLH, SCAF11, ZNF597, WAPL, SPTY2D1, GNL3L, TNPO3, MED1, RBM27, ZNF669, POLR3C, CDK12, ENTPD1-AS1, ALG10B, NUP153, CSTF1, HEATR1, ALG11, KLHL36, PYROXD1, ZNF557, AQR, DHX8,
TGS1, TBCCD1, SLC30A6, REST, ZNF526, ZNF699, TMPPE, ZNF573, SRSF10, CLP1, SNW1, GTF2H2C, VIRMA, TRIM56, GCC1, ZNF852, ZNF800, ZNF79, EXOSC3, USP37, ASXL2, MOCS3, FIP1L1, ZNF765, ALG10,
TTI2, CCNT1, ZBTB24, XRN2, MRE11, ADAT1, DIS3, SETDB1, POLR1B, DNAJC14, TMA16, SAAL1, VRK2, TMEM185B, ZNF778, RIC1, C3orf38, MGAT2, TTC27, SLC7A6OS, TOPBP1, CCDC71, NUP37, KDM5A, ZNF845,
CENPL, CYP20A1, NME6, STAG1, SERPINE3, SNIP1, ZBTB2, YME1L1, ZNF619, FAAP24, TAF2, MYNN, RBM15, QTRT2, M6PR, MIS18BP1, SLC60A2, RSPRY1, WDR3, ZNF701, PGBD4, UBL7-DT, PRPF18, PRPF40A, ANAPC1,
ZNF410, ESCO1, WRN, ATF7IP, ZNF155, NR2C2, SRBD1, ZCCHC7, NPAT, KTI12, GTF3C3, TIRAP, RBM7, ZNF490, ANKRD61, TIPRL, ZNF813, RHBDD1, ZSCAN25, PRKDC, POLD3, CEP135, GABPB1, CCNK, DDX6,
ZNF383, ZNF766, POMK, NCOA3, FAM114A2, BUD13, IGF2R, ZC3H10, SLX4IP, PDCD11, RECQL, SMG8, SNAP23, CTR9, ZNF570, ZNF543, DDX19B, USP8, HAUS8, SEC23IP, ZNF654, DCAF10, MASTL, RAMAC, KPNB1,
DR1, TP53RK, BEX4, PATL1, GART, WDR43, C4orf46, CHAMP1, NOM1, GMEB1, CDKAL1, ACTL6A, FCF1, ZKSCAN4, IGIP, BRCA2, LSM12, TMEM202-AS1, NEDD1, UTP23, PIAS1, NOL10, VTI1A, CPSF2, BCL2L12,
MED13, MAP1LC3A, TMF1, ASCC3, PALB2, RNF111, HPS6, ABT1, NAIF1, RBM12, SRP72, RNF169, PRPF4, MED6, UTP14A, MCMBP, PPM1D, NFATC3, ABRAXAS1, GET4, PMM2, MCPH1, RFWD3, EDRF1-AS1, UTP15,
ZPR1, HMGXB4, SCAF4, ZNF26, STXBP5, MTDH, SUZ12, STYX, FBXO22, NIPA2, CCDC59, TBP, ACTR8, TOPORS, SCYL3, POLR2D, BCDIN3D, CRNKL1, NUP160, ASB7, YARS2, POLK, EIF3A, LNPEP, POLR2B,
METTL14, KBTBD4, DPYSL2, SMNDC1, NIP7, SMG1P5, CPSF3, GNAO1, NR4A2, DCLK2, ZNF850, CEBPZ, SLC71A3P, AGAP3, GLUD1P3, UBE4A, ZNF35, AP3M1, SHQ1, RIOK1, C18orf21, BORA, BLOC1S4, HARBI1, PGGT1B,
BAZ1A, SELENOW, PRMT5, NOP14, EXOSC9, RFT1, HAPSTR1, NOVA2, THG1L, GABBR1, ZNF224, GPN1, UBR5, NFKB1, METTL13, SLC38A9, INTS5, PALM, GTF2E1, NUP107, AP4E1, ZNF407, CDIP1, EIF1AD, CCDC174,
ZNF84, ZNF670-ZNF695, SPRTN, CNOT10, SRFBP1, LRRC57, WDR36, KRR1, OXSR1, ZSCAN20, GDI1, CWC22, STMN3, ATP6V0E2, DDX18, PSMD5, DCAF13, SLFN12, ZCCHC4, LRRC4B, LTN1, ARID3A, TFIP11, ZNF398, BLOC1S5

Transcription factor: ZNF264 (zinc finger protein 264)
